Organism: Homo sapiens
Source: miEAA, miRTarBase mature

microRNAs (17):
- hsa-miR-4761-5p
- hsa-miR-6778-3p
- hsa-miR-769-3p
- hsa-miR-6878-3p
- hsa-miR-3147
- hsa-miR-4425
- hsa-miR-150-5p
- hsa-miR-6728-5p
- hsa-miR-6504-3p
- hsa-miR-450b-3p
- hsa-miR-552-3p
- hsa-miR-5089-5p
- hsa-miR-6744-3p
- hsa-miR-619-5p
- hsa-miR-6513-5p
- hsa-miR-6814-5p
- hsa-miR-4757-5p

microRNA set: CACYBP
